# male germ-line sex determination

Organism: Drosophila melanogaster
Source: Gene Ontology annotations
Aspect: biological process
Evidence codes: IEP expression pattern; IGI genetic interaction; IMP mutant phenotype

The determination of sex and sexual phenotype in a male organism's germ line.

Genes annotated directly (7):
- CG10887 (uncharacterized protein): involved in, IMP PMID:39332828
- CG12674 (uncharacterized protein): involved in, IMP PMID:39332828
- CG15930 (uncharacterized protein): involved in, IEP PMID:31329582
- CG9899 (uncharacterized protein): involved in, IMP PMID:39332828; IMP PMID:40763999
- hop (hopscotch): involved in, IMP PMID:35385723
- Phf7 (PHD finger protein 7): involved in, IGI with otu PMID:22595675; IGI with tra PMID:22595675; IMP PMID:22595675; IMP PMID:35385723
- Stat92E (Signal-transducer and activator of transcription protein at 92E): involved in, IMP PMID:35385723

Identifier: GO:0019100
Parent terms: is a primary sex determination, germ-line; is a germ-line sex determination; is a male sex determination
